microRNA set: hepatocyte apoptotic process (GO:0097284)
Species: Mus musculus
Database: miEAA, GO Annotations indirect mature

microRNAs (76):
- mmu-miR-3471
- mmu-miR-362-3p
- mmu-miR-466k
- mmu-miR-709
- mmu-miR-23b-3p
- mmu-miR-466a-5p
- mmu-miR-466l-5p
- mmu-miR-129-2-3p
- mmu-miR-466p-3p
- mmu-miR-669f-3p
- mmu-miR-26a-5p
- mmu-miR-1a-3p
- mmu-miR-24-3p
- mmu-miR-155-5p
- mmu-miR-335-5p
- mmu-miR-466a-3p
- mmu-miR-15a-5p
- mmu-miR-511-3p
- mmu-miR-466n-3p
- mmu-miR-3089-5p
- mmu-miR-466i-5p
- mmu-miR-758-3p
- mmu-miR-141-3p
- mmu-miR-297a-5p
- mmu-miR-17-5p
- mmu-miR-669c-3p
- mmu-miR-205-5p
- mmu-miR-467f
- mmu-miR-1195
- mmu-miR-1264-3p
- mmu-miR-381-3p
- mmu-miR-451a
- mmu-miR-495-3p
- mmu-miR-539-3p
- mmu-miR-297b-5p
- mmu-miR-467g
- mmu-miR-466m-3p
- mmu-miR-466o-3p
- mmu-miR-149-5p
- mmu-miR-434-3p
- mmu-miR-3095-5p
- mmu-miR-344-3p
- mmu-miR-377-3p
- mmu-miR-425-5p
- mmu-miR-1948-3p
- mmu-miR-34b-5p
- mmu-miR-466q
- mmu-miR-23a-3p
- mmu-miR-466d-5p
- mmu-miR-669m-3p
- mmu-miR-590-3p
- mmu-miR-206-3p
- mmu-miR-297c-5p
- mmu-miR-297b-3p
- mmu-miR-1192
- mmu-miR-466e-3p
- mmu-miR-301b-3p
- mmu-miR-1187
- mmu-miR-19b-3p
- mmu-miR-466d-3p
- mmu-miR-329-3p
- mmu-miR-7b-5p
- mmu-miR-466b-3p
- mmu-miR-1896
- mmu-miR-466p-5p
- mmu-miR-30e-5p
- mmu-miR-466f-3p
- mmu-miR-129-1-3p
- mmu-miR-323-3p
- mmu-miR-5119
- mmu-miR-1b-5p
- mmu-miR-466c-3p
- mmu-miR-362-5p
- mmu-miR-466l-3p
- mmu-miR-1198-5p
- mmu-miR-466e-5p
